# neutrophil extravasation

Organism: Macaca mulatta
Source: Gene Ontology annotations
Aspect: biological process
Evidence codes: IBA biological aspect of ancestor; IEA electronic annotation

The migration of a neutrophil from the blood vessels into the surrounding tissue.

Genes annotated directly (3):
- PECAM1 (platelet and endothelial cell adhesion molecule 1): involved in, IEA
- JAML (junction adhesion molecule like): involved in, IEA; IBA
- A0A5F7Z9Q7: involved in, IBA; IEA

Identifier: GO:0072672
Parent terms: is a cellular extravasation; is a neutrophil migration
